FCGR3A-mediated phagocytosis
Homo sapiens, Harmonizome dataset Reactome Pathways 2024

Link: https://reactome.org/PathwayBrowser/#/R-HSA-9664422
Set type: pathway
Association: protein-pathway associations from curated pathways
Measurement: association by literature curation

Genes (63):
MAPK1, BTK, GRB2, WIPF3, ACTB, ELMO2, IGH, MYO1C, CD3G, BAIAP2, NCKIPSD, LYN, ARPC1B, ABI2, ARPC3, FGR, ARPC4, ARPC5, ABL1, IGLL5, BRK1, ARPC2, MYH2, WASF1, YES1,
CYFIP1, LOC102723407, SRC, ELMO1, PTK2, ACTR3, WASF2, WIPF1, ABI1, FYN, ACTG1, HCK, ACTR2, MYO5A, MYO10, ARPC1A, VAV2, CRK, NCKAP1L, SYK, RAC1, WAS, VAV1, VAV3, MYH9,
CDC42, DOCK1, NCK1, MYO9B, WASL, IGL, CD247, WIPF2, NCKAP1, WASF3, FCGR3A, MAPK3, CYFIP2
